Organism: Homo sapiens
Source: Enrichr library Virus-Host PPI P-HIPSTer 2020
Set type: human proteins that interact, or are predicted to interact, with a virus or viral protein
Resource: http://phipster.org/

Genes (16):
- ATM (ATM serine/threonine kinase)
- ATN1 (atrophin 1)
- CD8A (CD8 subunit alpha)
- CSNK1E (casein kinase 1 epsilon)
- GRB2 (growth factor receptor bound protein 2)
- SFN (stratifin)
- SIRT1 (sirtuin 1)
- SRC (SRC proto-oncogene, non-receptor tyrosine kinase)
- STAT1 (signal transducer and activator of transcription 1)
- STAT3 (signal transducer and activator of transcription 3)
- YWHAB (tyrosine 3-monooxygenase/tryptophan 5-monooxygenase activation protein beta)
- YWHAE (tyrosine 3-monooxygenase/tryptophan 5-monooxygenase activation protein epsilon)
- YWHAG (tyrosine 3-monooxygenase/tryptophan 5-monooxygenase activation protein gamma)
- YWHAH (tyrosine 3-monooxygenase/tryptophan 5-monooxygenase activation protein eta)
- YWHAQ (tyrosine 3-monooxygenase/tryptophan 5-monooxygenase activation protein theta)
- YWHAZ (tyrosine 3-monooxygenase/tryptophan 5-monooxygenase activation protein zeta)

Gene set: Human parechovirus 1 3C
